# stem cell factor receptor activity

Organism: Mus musculus
Source: Gene Ontology annotations
Aspect: molecular function
Evidence codes: IDA direct assay

Combining with stem cell factor (SCF) receptor ligand and transmitting the signal from one side of the membrane to the other to initiate a change in cell activity by catalysis of the reaction: ATP + a protein-L-tyrosine = ADP + a protein-L-tyrosine phosphate. Stem cell factor is a cytokine that stimulates mast cell growth and differentiation.

Genes annotated directly (1):
- Kit (Kit proto-oncogene receptor tyrosine kinase): enables, IDA PMID:10872802

Identifier: GO:0005020
Synonyms: KIT ligand receptor activity; KL receptor activity; SCF receptor activity
Parent terms: is a transmembrane receptor protein tyrosine kinase activity
